Set: Membranous nephropathy
Species: Homo sapiens
Database: Enrichr library Rare Diseases GeneRIF Gene Lists
Set type: genes associated with a disease
Resource: https://www.ncbi.nlm.nih.gov/gene/about-generif

Genes (160):
ACE, ACTN4, ADAM10, ADAM17, AGT, AGTR1, AKR1B1, ALK, AMBP, ANGPTL4, ANKRD1, APOE, APOL1, B2M, BCL2, C1GALT1, C3, CCL13, CCL2, CCN1, CCN2, CD40LG, CD80, CDH1, CFH,
CFP, CLCN5, CLU, CMIP, COL3A1, COL4A2, COL4A3, COL4A4, COL4A5, CRLS1, CTLA4, CX3CR1, CXCL10, CXCL16, CXCL8, CYP11B2, DACH1, DDIT3, DEFA1A3, DGKE, EBI3, EGF, ELANE, ENO1, EPHX2,
F5, GATA3, GLA, GSTM1, GZF1, HAVCR1, HAVCR2, HBEGF, HIF1A, HLA-A, HLA-DQA1, HLA-DQB1, HLA-DRB1, HLA-DRB3, HMGB1, HPSE, HSPA5, HSPG2, ICOS, IFI27, IGHE, IL18, IL18BP, IL2RA, IL6,
ITGB3, KLK4, LCN2, LGALSL, LMX1B, LRP2, MAP3K5, MEFV, MIR1207, MIR186, MIR196A2, MIR217, MIR30A, MIR378A, MIR422A, MIR490, MME, MMP2, MMP9, MPO, MYH9, NAT2, NES, NOS3, NPHS1,
NPHS2, NPNT, NRP1, NRP2, OLR1, P3H4, PDCD1, PDGFC, PDGFD, PDLIM2, PECAM1, PKD2, PLA2G1B, PLA2R1, PLAU, PLAUR, PNPLA8, PON1, PRKCA, PRKCB, PTER, PTGS1, PTGS2, PTX3, SCARB2,
SCGB1A1, SDC2, SELL, SERPINA1, SERPINE1, SMAD6, SMAD7, SOD2, ST2, STAT4, TGFB1, THSD7A, TIMP1, TLR9, TNF, TNFRSF11A, TNFRSF12A, TNFRSF1A, TNFRSF1B, TNFSF10, TNFSF11, TNFSF12, TNFSF13, TNFSF13B, TRB,
TRPC6, UBC, UBE2V1, USP2, VCAM1, VCL, VEGFA, VTCN1, VWF, XIST
